carboxylic ester hydrolase activity
Danio rerio, Gene Ontology annotations

Catalysis of the hydrolysis of a carboxylic ester bond.

Identifier: GO:0052689
Parent terms: is a hydrolase activity, acting on ester bonds
Child terms with annotated genes: aminoacyl-tRNA deacylase activity (7); 1-alkyl-2-acetylglycerophosphocholine esterase activity (3); peptidyl-tRNA hydrolase activity (5); arylesterase activity (3); cholinesterase activity (6); gluconolactonase activity (1); A2-type glycerophospholipase activity (18); sterol ester esterase activity (4); triacylglycerol lipase activity (13); 6-phosphogluconolactonase activity (2); short-chain carboxylesterase activity (6); monoacylglycerol lipase activity (8); acetylalkylglycerol acetylhydrolase activity (2); retinyl-palmitate esterase activity (3); all-trans-retinyl-ester hydrolase, 11-cis retinol forming activity (3); O-acetyl-ADP-ribose deacetylase activity (2); mycophenolic acid acyl-glucuronide esterase activity (2); carboxylesterase activity (12); A1-type glycerophospholipase activity (17); palmitoleyl hydrolase activity (3)
Aspect: molecular function
Evidence codes: IBA biological aspect of ancestor; IEA electronic annotation; ISS sequence or structural similarity

Genes annotated directly (1):
- pnpla6 (patatin-like phospholipase domain containing 6): enables, ISS PMID:22996643

Genes annotated directly: enables, IEA (9):
aadac, aadacl4, lipcb, lipia, lipib, lpl2a, lplb, nceh1b.2, pla1a

Genes annotated directly: enables, IBA (4):
- abhd11 (abhydrolase domain containing 11)
- abhd8a (abhydrolase domain containing 8a)
- abhd5b (abhydrolase domain containing 5, lysophosphatidic acid acyltransferase b)
- pon3.1 (paraoxonase 3, tandem duplicate 1)

Further genes annotated to more specific terms (74):
aars2 aarsd1 abhd10a abhd10b abhd12 abhd15b abhd2a abhd2b abhd4 abhd6a abhd6b ache adprs apmap cel.1 cel.2 ces2b ces3 dagla daglb dtd1 enpp2l gdpd3b h6pd iars1
iars2 lars1b lipea lipeb macrod1 mrpl58 notum1a notum1b notum2 ovca2 pafah1b2 pafah1b3 pgls pla2g12b pla2g1b pla2g3 pla2g4aa pla2g4ab pla2g4c pla2g4f.1 pla2g4f.2 pla2g6 pla2g7 plaat1 plaat1l.1
plaat1l.2 plb1 pnpla2 pnpla7b pnpla8 pon3.2 proca1 ptrh1 ptrh2 ptrhd1 rarres3 rgn rpe65a rpe65b rpe65c si:ch211-117n7.6 si:ch211-71n6.4 si:ch73-55i23.1 si:ch73-89b15.3 si:dkey-177p2.18 si:dkey-19e4.5 si:dkey-30c15.17 siae vars1
